protein-containing complex assembly
Caenorhabditis elegans, Gene Ontology annotations

The aggregation, arrangement and bonding together of a set of macromolecules to form a protein-containing complex.

Identifier: GO:0065003
Synonyms: cellular protein complex assembly
Parent terms: is a cellular component assembly; is a protein-containing complex organization
Child terms with annotated genes: SRP-dependent cotranslational protein targeting to membrane, signal sequence recognition (11); tubulin complex assembly (7); signal complex assembly (1); NADH dehydrogenase complex assembly (10); SCF complex assembly (1); synaptic vesicle priming (5); cytochrome complex assembly (16); protein-RNA complex assembly (85); myosin filament assembly (9); mitochondrial respiratory chain complex assembly (33); respiratory chain complex II assembly (3); proteasome assembly (7); pore complex assembly (3); COPII vesicle coat assembly (2); clathrin coat assembly (5); chaperone-mediated protein complex assembly (4); protein polymerization (22); protein complex oligomerization (54); kinetochore assembly (24); dense core granule priming (1); protein-DNA complex assembly (74); protein-lipid complex assembly (3); proton-transporting two-sector ATPase complex assembly (8); mitochondrial outer membrane translocase complex assembly (2); axonemal dynein complex assembly (2); MCM complex assembly (1); DNA repair complex assembly (3); RNA polymerase I assembly (2); RNA polymerase II core complex assembly (2); RNA polymerase III assembly (2)
Aspect: biological process
Further genes annotated only to more specific terms: 363
Evidence codes: IMP mutant phenotype

Genes annotated directly (5):
- dnj-1 (DnaJ homolog subfamily B member 1): involved in, IMP PMID:27916661
- dyf-11 (TRAF3-interacting protein 1): involved in, IMP PMID:18369462
- nra-2 (Nicalin): involved in, IMP PMID:19609303
- nra-4 (Nicotinic receptor-associated protein 4): involved in, IMP PMID:19609303
- spg-7 (AFG3-like protein spg-7): involved in, IMP (occurs in mitochondrion) PMID:15280428
